mmu-miR-449b
Mus musculus, DIANA-TarBase v9

Targets supported by HITS-CLIP (7):
C1galt1 Lin7c Sack1h Dpp8 Gltp Eif4g2 Acads
